Gene set: Increased Lymphocyte Cell Number MP:0005013
Species: Mus musculus
Database: Enrichr library MGI Mammalian Phenotype Level 4 2024
Set type: genes associated with a phenotype
Resource: http://www.informatics.jax.org/

Genes (145):
Chd8 Foxp3 Havcr1 Nfkb2 Pld4 Selplg Cdc7 Cxcr4 Lgals2 Bbs5 Timd4 Irf4 Gsdma Plau B4galt1 Fzd1 Tlx1 Ewsr1 Pla1a Irf8 Ryk Susd6 Taf15 Lgals9 Rnf149
Stat1 Galnt1 Pdlim7 Cish Cps1 Ckb Fas Gmps Txlna Itgb2 Ank1 Lgmn Alg1 Aspscr1 Egr1 Lamp1 Avp Ncoa3 Spta1 Lhcgr Retreg2 Txnip Tnfrsf1a Sh2b3 Tst
Ubr7 Tmem100 Amdhd1 Lcn2 Bcl2l11 Pik3cd Jak2 Bnc1 Ltb Ly86 Pdcd1 Spp1 Gnai2 Il2ra Ttc28 Rexo2 Ywhaz Tnf Glra2 Scarb2 Clock Stx11 C8a Ube2b Sun1
Spi1 Trim39 Lox Gp6 Bmal1 Cyp19a1 Mgrn1 Mfng Il27ra Chia1 Rspo1 Fstl1 Usp32 Cdh10 Scarf1 Cybb Cxcl9 Rubcn Icam1 Lta Atl2 Csf2ra Iqgap1 Ptpn11 Thbs1
Ang Ltbr Macroh2a1 Rpa1 Gfi1b Slc35c1 Slc12a2 Mamld1 Uhrf2 Pcsk1 Nfatc2 Pawr Nlrp3 Tnfaip3 Tbkbp1 Tcim Hcrt Ube3c Muc2 Mboat7 CHRFAM7A Lgr6 Traf1 Abcb4 Suz12
Ric8b Mmp9 Lpin3 Dtnbp1 ZNF420 Pfkfb2 Cxcl13 Fasl Stim1 Nedd4 Synj1 Il5 Epas1 Nsg1 ZNF469 Bdp1 Mtus1 Csf3 Hnrnph1 Fndc3a
